Transcription factor: GATA5 (GATA binding protein 5)
Species: Homo sapiens
Database: ChEA3 tissue library, ovary
Content: genes co-expressed with the factor in samples of this tissue

Co-expressed genes (300):
MC4R, ITLN1, TRPC5OS, LY6H, UPK3B, ITLN2, RPL17P35, ALDH1A2, MTRNR2L6, SYT4, EPCIP, CRLS1, MRPS5P4, SPRR2F, HAS1, REEP1, CR392000.1, LGALS8, TNXB, OR6M3P, CALB2, PTPRQ, COL9A3, TBC1D2B, RP11-379F4.1,
AKIRIN1P1, BNC1, PDGFRA, CLEC4M, C7, MTRNR2L11, C2CD4C, PDE8B, ADCYAP1, MEDAG, LRRN4, SCTR, ZNRF2P3, PTGIS, BICDL1, SLC39A8, CYBRD1, MTRNR2L8, OR5AK4P, ANXA8, CLDN15, ANXA8L1, TMEM151A, PCARE, ARHGAP44,
OGN, KCNA4, RPS24, IGF1R, GULOP, FUCA1P1, MTRNR2L4, MBNL3, TXNIP, CCND2, NPY1R, ARNT2, PITPNC1, ADGRD1, LHX9, TMEM215, MCTP2, MTRNR2L10, TLL1, GABRG1, HAPLN1, RP3-431C21.1, ASH1L, EMB, SSU72L4,
FAM13C, SMPD3, AHCYP5, RP11-135M8__A.1, GALNT9, OR2U2P, SLC10A4, TERF1P2, ZNF594, MIOXP1, OR10S1, KDR, ADAR, ZBTB20, SERTM1, MTRNR2L1, CMTM4, AC005357.1, RP11-301M17.2, SNX1, DUX4L45, IL16, ALOX15, BSNDP2, GH2,
RP11-1195F20.7, DIDO1, ATRNL1, SHISAL2B, RPS26P4, CUX1, HBB, KLHDC8A, PEBP1P1, DDX17, PGR, H6PD, AC255093.2, PBXIP1, CDCA4P2, SOX3, AC013410.2, ARHGEF11, TACC1, SVEP1, RP11-496H1.1, XXCOS-LUCA11.5, LTBP4, OR10N1P, KRTAP12-4,
RYR2, AC234582.2, BCRP6, SBSPON, POLR2M, TGFB2, AR, EIF4B, ARHGAP18, ZNF516, MAB21L1, LONRF2, ZAR1, CROCCP1, RP11-301A5.2, PRSS33, RP11-494K3.2, RP4-775C13.2, RPL7AP3, AP000857.2, OGT, ZNF219, SYT10, USP51, PDGFD,
KRT89P, FRAS1, UBE2Q1, RP11-325K19.3, GPR62, KB-1269D1.8, LSM1P1, CFH, CLDND2, RP4-775C13.3, RP11-62H7.2, SLC4A4, PARP1, XRCC6P1, SLC20A1P2, RP11-669B18.1, AKT3, MEST, CFAP157, TMT1A, BRINP3, STK26, DSCAML1, RP11-641A6.5, RAB27B,
SNRPCP1, KRT71, NLGN4X, DDI1, OR8D4, LTC4S, RPRM, RP1-102E24.9, CTD-2135J3.4, COQ8A, CPE, ANP32CP, DSC3, SDK2, RP11-2A1.1, QRFP, KRT82, SSTR4, RPSAP63, RP11-925D8.3, DOCK11, PPM1K, RP11-424M22.1, CCDC166, ABCA8,
FNDC5, JSRP1, DIXDC1, MTURN, IL17B, RP11-287J9.1, IGHV3-19, DUX4L46, SPRY1, BOC, PRAMEF26, NEO1, YY1AP1, SIGLEC11, KLF1, KMT2A, LAMA5, HDGF, LCN6, KNDC1, KRT90P, RERG, UBXN10, DOK7, CMAHP,
PARD3B, SNRPGP10, PLSCR4, CBX2, ZKSCAN8, METTL25B, HEATR1, CCNB1IP1P1, TMEM247, DUX4L35, PEG3, CTD-2319I12.3, SLIT2, OR5S1P, NFIA, IFIT1B, CCDC8, ZFPM2, INO80D, LIN28B, ARAP2, AC073621.2, RP11-94D20.1, SEPHS2P1, CNTN1,
KCTD8, MTUS1, TRIM40, RP11-339F13.2, PWWP3B, MAP10, TBC1D3P6, RPL7P29, CALCOCO1, SH2D2A, XXBAC-BPG111L9.11, MADCAM1, HERC1, AQP9, VIPR2, PYGO1, KDM5C, TIAM1, CTD-2319I12.9, SLC25A27, AC006026.9, ZFP3, RP11-775L16.1, RORC, ENPP7P5,
ZFP62, HMGB3P3, PNRC1, MNDA, MTND4P24, RP11-476I15.5, HSPB7, GPR137B, RP11-520B13.8, MTR, YBX1P3, MAGEB3, OR10AH1P, XXBAC-BPG181B23.6, GMNC, DNAI2, CROCCP5, KRT85, PREPL, SMUG1P1, FYCO1, LACTBL1, PER3, B3GAT1, MTRNR2L2
